SUMO2 (Homo sapiens): relations recorded in MSigDB transcription factor motif sets

SUMO2 has its expression controlled by CEBPA; EGR2; EGR4; KAT2B; MAFG; MYOG; NFE2L1; REPIN1; SF1; SP1; SPZ1; STAT5A; STAT6; TCF12; TFAP4; TFCP2; YY1; ZBTB14.